Organism: Homo sapiens
Source: ChEA3 tissue library, other lower GI
Content: genes co-expressed with the factor in samples of this tissue

Co-expressed genes (300):
RP11-142C4.4, NPM1P13, DPPA3P2, RP11-809H16.3, VN1R93P, AC133551.1, EIF4A2P1, TP53TG3F, FBXL21P, RP11-60E8.3, MTPN, Z95704.3, RP11-895M11.2, RP11-963H4.2, RP11-420K14.3, MTCO3P17, SETP17, NUCKS1, DEK, RP11-512F24.1, DPY19L1, RP11-746P2.3, MCIDAS, ZNF367, ANKRD30BP3,
MTCO2P17, RP11-386M24.1, RP5-874C20.6, ZNF849P, SNX6P1, PIGFP1, ZNF887P, NUDT21, UBE2U, TMEM65, TMEFF1, UBE2FP3, RP11-344N17.3, AC073415.2, AC079753.5, ANO3, ZNF209P, RP11-438N5.4, GASK1B, PSIP1, BNIP3P15, TTK, GCNT2P1, KIF11, FAR1,
CMTR2, PLK4, CYCSP51, KIF14, RP11-575C1.1, SUB1P1, RP11-586E1.1, NDUFAF4P3, RANP4, ARL13A, AZIN1, ISOC1, CCNE2, CTC-436P18.5, VN1R51P, ANP32E, AC026369.1, MMP16, PABPC4L, PGRMC1, SMC4, CYCSP34, ADAMTS20, VN1R108P, MSANTD3-TMEFF1,
AGGF1P3, STARD4, DBX2, DIO2, RP11-241F15.10, ZNF840P, SNRPGP5, CTD-3116E22.6, CTD-3105H18.4, CGGBP1, E2F7, ELMOD2, LIN9, ISCA1P1, ANKRD26P4, ZNF732, USP1, SCRN3, SYCP2, FEM1C, PDCD4, DNAJC10, SLC25A40, ZNF729, DCPH1,
CTD-2619J13.1, FAM13B, MYBL1, RUMY3, MTCO2P8, SRSF10, SLC10A5, ARL15, RP11-210N13.1, KRT17P5, SLC25A36, RBBP4, TMPRSS11CP, MTATP6P16, AGL, ZNF730, CCNA2, ERVFRD-3, BORA, FANCL, CENPE, C18orf54, CDC42P4, ITGA6, TRAPPC13,
NUF2, DNA2, AC007204.3, RP11-46I8.1, RP11-574M7.1, RP11-350E12.4, CDC42P3, TMPO, RP11-611L7.2, ZNF833P, RP11-793H4.1, OOSP1P2, CNOT7, LANCL1, NAP1L4P2, GXYLT1, DEPDC1, POLR2KP1, C1GALT1P1, KNL1, ZNF878, CDK1, RP11-678L1.1, SRSF1, TMEM87B,
NUDT12, NXT2, ZNF354C, OR9A1P, RMI1, STT3B, MLLT10P1, ZNF705G, SLC30A9, RP11-458F8.1, OR10V3P, FBXO5, FAM76B, RP11-564D11.3, SRP9, ECEL1P2, DCUN1D4, LYPD6, RPS3AP3, MTX3, LGALSL, PAXBP1, TSLIG3B, RP11-638I8.1, AK3P2,
RP11-122G18.9, AADACL3, WNT16, PHF6, RP11-379B18.1, LSAMP, ZNF326, ZNF92, RRM2B, B3GLCT, ARHGAP11A, PKDREJ, AP1S2, IFT80, ZNF204P, NOXRED1, GABPA, RP3-468K18.6, HLTF, CNOT6, G2E3, TWF1, P2RY14, PDCL3P4, FASTKD1,
RP11-390G14.1, RP11-161H23.8, DCLRE1A, CENPI, NAP1L1, RP11-478C6.6, RP11-35D5.4, NDUFA5, SHCBP1, BNIP3P18, RP11-478C6.5, CMB9-14B22.1, DIPK2A, CTD-2561J22.2, CBLN4, EPM2AIP1, DSCC1, RP11-110I1.5, SLC22A16, MICU2, KIF20B, TMX3, IMPACT, PARPBP, HAT1,
ZNF664, CTC-260E6.9, ZNF770, PNRC2, OR7E117P, FAM8A1, THOC1, DESI2, BRIP1, NDUFB4P10, TAS2R8, BMI1, DLGAP5, CTC-459F4.8, HMGN1, RP11-173M1.5, RP11-255H23.5, DCAF17, LRRC40, TOP2A, ST6GAL2, CPNE3, RP11-79C6.1, RP11-475C16.1, TFAM,
MIS18BP1, ECT2, RB1, SGPP1, ZNF180, ZNF181, ZNF117, FMR1, ATG4C, SUZ12, NFYB, EDAR, ZNF726, PGR, RP11-468H14.1, PAPOLA, HNRNPA3P12, TAF5, ELOCP19, SCML2P2, TLCD4, ZNF300, C4orf33, FBXO11, OXR1,
C9orf153, FGFR1OP2, UBA5, FOXD4L5, GMCL1, SLC18B1, GTF2A1, RNFT1, RCHY1, RUMY4, MYEF2, PRPF40A, XPO1, RP11-295H24.3, SMARCA5, CCNC, FAM217A, HMGB3P17, DCUN1D1, MARCKS, GNPDA2, EXOSC3P2, RP3-401D24.1, MAGOH2P, TMEM170B

Transcription factor: INSM2 (INSM transcriptional repressor 2)
